# COL4A5

Organism: Homo sapiens
Source: miEAA, NPInter mature

microRNAs (21):
hsa-miR-146a-3p, hsa-miR-146b-3p, hsa-miR-149-3p, hsa-miR-154-3p, hsa-miR-16-1-3p, hsa-miR-199a-3p, hsa-miR-199b-3p, hsa-miR-2110, hsa-miR-217-5p, hsa-miR-29a-3p, hsa-miR-29b-2-5p, hsa-miR-29c-3p, hsa-miR-3065-3p, hsa-miR-3129-5p, hsa-miR-374a-3p, hsa-miR-374b-3p, hsa-miR-4259, hsa-miR-487a-3p, hsa-miR-590-3p, hsa-miR-633, hsa-miR-767-3p
